microRNA set: TAF9
Species: Homo sapiens
Database: miEAA, miRTarBase mature

microRNAs (5):
hsa-miR-16-5p hsa-miR-421 hsa-miR-505-3p hsa-miR-26b-5p hsa-let-7b-5p
